Relations of Homo sapiens CLCN3 in MSigDB transcription factor motif sets, through Pathway Commons

CLCN3 has its expression controlled by ATF2; CREB1; ETS2; JUN; MYOD1; RUNX2; ZEB1.